ZNF654 (zinc finger protein 654)
Homo sapiens, TFLink, small- and large-scale evidence

Targets (1665):
AAAS, AADAT, ABCA2, ABCA4, ABCB1, ABCB6, ABCC12, ABHD12, ABR, ABT1, ACAD8, ACADVL, ACBD4, ACER3, ACHE, ACKR3, ACOX2, ACP3, ACSL4, ACSS2, ACTB, ACTN2, ADA, ADAM11, ADAM15,
ADAMTS17, ADAMTSL5, ADD3, ADGRB3, ADGRG7, ADGRL2, ADHFE1, ADNP, ADORA2A, ADPGK, ADRA1B, ADRA1D, ADRA2A, ADRB3, ADRM1, ADSL, AGAP3, AGO2, AGR2, AHCYL1, AHCYL2, AHRR, AHSA1, AIPL1, AJUBA,
AKAP19, AKAP7, ALAD, ALCAM, ALDH1A2, ALDH1L1, ALDH3B1, ALDOA, ALG1, ALG10, ALG10B, ALG3, ALKBH2, ALOX12B, ALOX15, ALPL, AMPD3, ANAPC16, ANGPT1, ANGPTL6, ANK3, ANKRD10, ANKRD11, ANKRD2, ANKRD36B,
ANKRD53, ANKRD6, ANKS1B, ANTXR1, ANXA2R, AP1G2, AP1S3, AP3M2, AP4E1, APAF1, API5, APIP, APMAP, AQP6, AQP7, AQR, ARF5, ARFGAP2, ARFRP1, ARG2, ARHGAP12, ARHGAP26, ARHGAP27, ARHGAP40, ARHGEF17,
ARHGEF2, ARL14EPL, ARL4A, ARMC12, ARMC6, ARMC7, ARMH3, ARPC1A, ARPC3, ARRB2, ARRDC2, ARSG, ARTN, ASB5, ASB6, ASDURF, ASF1A, ASF1B, ASGR1, ASIC1, ASMTL, ASNSD1, ATF7-NPFF, ATG12, ATG16L1,
ATG4B, ATG4D, ATG9B, ATL1, ATN1, ATOH8, ATOSA, ATOSB, ATP2B4, ATP2C1, ATP5MC2, ATP6V0A1, ATP6V1D, ATP6V1G2, ATP6V1G2-DDX39B, ATP7A, ATP8B2, ATP8B3, ATP8B4, ATXN3, ATXN7L2, ATXN7L3B, AUNIP, AURKB, AUTS2,
B4GALT3, B4GALT4, B9D1, BAIAP2L1, BASP1, BAZ2A, BBS4, BCAS3, BCAS4, BCL11B, BCL2L1, BCL6B, BCO2, BDH2, BECN1, BICD2, BICRA, BLVRA, BMP1, BORCS6, BORCS8, BPHL, BPTF, BRAP, BRF2,
BRINP2, BSCL2, BUB1B, BUD31, C10orf90, C12orf42, C19orf12, C1orf105, C1orf87, C1QBP, C1QTNF1, C1QTNF6, C1R, C1RL, C20orf203, C3orf36, C3orf49, C5AR1, C5orf47, C6orf141, C6orf89, CA11, CA13, CA2, CABIN1,
CABP1, CACNA1A, CACNA1H, CACNA2D4, CACYBP, CADPS2, CALCA, CALHM5, CALM1, CALM2, CALM3, CAMK2D, CAMLG, CAPN1, CAPS2, CARD19, CARINH, CARMIL1, CARMIL2, CARS2, CASC3, CASKIN2, CASP10, CASP8, CASTOR1,
CATIP, CATSPER4, CATSPERG, CBL, CBLN2, CBLN3, CC2D2A, CCDC124, CCDC142, CCDC144A, CCDC171, CCDC175, CCDC177, CCDC194, CCDC196, CCDC3, CCDC83, CCDC85A, CCDC88B, CCDC88C, CCDC9B, CCNB3, CCND1, CCNI2, CCNJL,
CCR1, CCR5, CD160, CD300LG, CD72, CD80, CD8A, CDC37, CDC42SE1, CDC6, CDH12, CDH23, CDH24, CDH26, CDK12, CDK14, CDK18, CDK3, CDK4, CDK5RAP2, CDK5RAP3, CDK9, CDKL1, CDKL4, CDS2,
CEBPB, CEBPD, CEMIP, CEP135, CEP162, CEP70, CEP85, CES5A, CFAP251, CFAP276, CFAP299, CFAP46, CFAP65, CFAP68, CFAP74, CGN, CHCHD10, CHCHD5, CHD1L, CHD9, CHIT1, CHRNA7, CHRNE, CHST7, CIB4,
CIC, CIDEB, CILK1, CIMIP5, CIT, CLASP1, CLCN2, CLDN23, CLEC12B, CLEC16A, CLIP1, CLK2, CLK3, CLMN, CLNS1A, CLPB, CLSTN2, CLU, CLUL1, CMTM3, CNEP1R1, CNNM2, CNOT10, CNPY1, CNTN2,
CNTN3, CNTNAP2, COG1, COIL, COL14A1, COL16A1, COL1A1, COL23A1, COL27A1, COL9A2, COMTD1, COPS3, COPS5, COPS8, COPZ1, COQ10A, COQ2, CORO1A, COX6A1, COXFA4L3, CPA3, CPED1, CPNE4, CPT1B, CPVL,
CR2, CRABP2, CREB3L1, CREB5, CRELD1, CREM, CRHR1, CRTAM, CRYBG1, CRYGS, CRYL1, CRYZ, CSGALNACT1, CSH2, CSHL1, CSK, CSMD1, CSMD3, CSNK1G1, CSPP1, CST9, CT45A10, CTDSPL, CTNNA3, CTPS2,
CUEDC1, CWC25, CXCL12, CYP2E1, CYREN, DAB1, DAB2, DAP3, DAZAP1, DBF4, DCBLD2, DCTN1, DCTPP1, DDAH2, DDX11, DDX18, DDX21, DDX23, DECR1, DENND3, DENR, DGAT1, DGKA, DGKQ, DHPS,
DHX16, DHX8, DIAPH1, DIP2B, DIXDC1, DKFZp434P228, DKK1, DLG3, DLL3, DMAC2L, DMAP1, DMKN, DMTN, DNAAF1, DNAAF3, DNAAF9, DNAH2, DNAH7, DNAJB12, DNAJB13, DNAJC8, DNER, DNM2, DNTTIP2, DOC2A,
DOCK2, DOCK6, DOP1A, DPAGT1, DPCD, DPP3, DPYSL3, DRC12, DRC2, DSCAML1, DSN1, DST, DTWD2, DTX4, DUSP1, DUSP13B, DUSP23, DYNC1I2, DYNC1LI2, DYSF, DZANK1, ECHDC2, ECI1, ECT2, EDAR,
EDN1, EFNA3, EFNA4, EFNB1, EFTUD2, EGLN2, EGLN3, EID2, EID2B, EIF2AK4, EIF2D, EIF2S1, EIF2S3, EIF3F, EIF4E3, EIF4ENIF1, ELAC2, ELAPOR1, ELAVL1, ELF3, ELK4, ELL, ELL3, ELMO1, ELN,
ELP1, EMC1, EML2, EMSY, ENC1, ENGASE, ENPP3, ENTPD2, EPB41L4B, EPHB1, EPHB3, EPHB6, EPPIN, ERCC1, ERI1, ERLIN2, ERMN, ESPL1, ESR2, ESS2, EXOC3L1, EXOG, EXOSC2, EXTL3, EYA3,
EZH1, F5, FAAP20, FAAP24, FAM177B, FAM220A, FAM89B, FANCC, FAT3, FBXL19, FBXL2, FBXO16, FBXO17, FBXO34, FCGRT, FCHO2, FDXACB1, FEZ1, FEZ2, FGD6, FGF13, FGF18, FGF19, FGF7, FGF8,
FHAD1, FHOD3, FITM2, FKBP7, FKBP8, FKRP, FLII, FLRT3, FLT3LG, FLVCR2, FMNL3, FMO4, FMO5, FNDC5, FNTB, FOXA1, FOXO4, FOXP1, FRMD4B, FRMD7, FRS3, FRYL, FSIP2, FTCD, FUNDC2,
FXN, FXYD6, FYN, G2E3, G3BP1, G6PD, GAB1, GABBR1, GABBR2, GABPB2, GAD1, GADL1, GALNT12, GALNTL5, GAS7, GASK1B, GATA3, GATAD1, GBA1, GDF5, GDI2, GDPD1, GFI1B, GFM1, GFRA2,
GGA1, GGA3, GH1, GHR, GHRHR, GINM1, GINS4, GIPC1, GIT2, GLG1, GLI1, GLIPR1L1, GLIPR1L2, GLOD5, GLRA2, GLRA3, GLRX3, GMIP, GNAI2, GNAS, GNAT1, GNB5, GNPNAT1, GORASP1, GORASP2,
GOSR1, GPER1, GPM6A, GPN3, GPNMB, GPR107, GPR156, GPR160, GPR162, GPR17, GPRC5B, GPX8, GRAMD1A, GRAMD1B, GRAMD1C, GRAMD2B, GRIK4, GRIN2A, GRIN2C, GRIN3A, GRIN3B, GRM8, GRN, GSAP, GSE1,
GTPBP1, GXYLT2, GYS1, HAGH, HAPLN1, HAPLN2, HAUS7, HAX1, HCN1, HDAC10, HDAC11, HDGFL3, HEBP2, HERC5, HEXB, HGFAC, HIC1, HIF1AN, HINT3, HMG20B, HNRNPLL, HNRNPUL1, HOMER2, HOMEZ, HOOK2,
HOXA13, HOXA5, HOXB5, HOXC10, HOXC5, HROB, HSD11B1L, HSD17B14, HSD3B7, HTD2, HTR1A, HTR1E, IDE, IDUA, IFI35, IFT22, IFT38, IFT46, IFT74, IGBP1, IGDCC4, IGFBP3, IGFL4, IGHV1-3, IGHV7-81,
IGLV1-36, IGLV1-40, IGLV1-47, IGLV1-51, IGLV3-21, IGLV3-32, IGLV4-69, IGLV6-57, IGLV9-49, IGSF9, IKBKB, IL12A, IL12B, IL17RD, IL1RAPL2, IL20, IL34, IL6, IL6R, IL6ST, IMP3, IMPG1, INHBA, INKA1, INKA2,
INPP4B, INPP5K, INSL6, INSR, INTS14, INTS3, INTS7, IPO9, IQGAP1, IREB2, IRF9, ISG20L2, ITGA1, ITGA3, ITGA5, ITGA9, ITGB2, ITGB5, ITLN2, ITPR1, JADE1, JAG1, JHY, JUN, KALRN,
KANTR, KAT5, KAT8, KATNBL1, KCNB1, KCNH1, KCNH4, KCNIP2, KCNJ2, KCNJ6, KCNQ2, KCP, KCTD14, KHDC1, KHNYN, KIAA0319L, KIAA0513, KIAA1671, KIFC1, KIFC2, KIFC3, KIRREL3, KLC4, KLHDC9, KLHL22,
KMO, KMT2B, KMT2D, KPTN, KRT8, KRTDAP, KSR1, L3MBTL1, LAMA4, LAMC3, LARGE1, LARS1, LCN15, LCP2, LETMD1, LGI4, LGR6, LIMCH1, LIMD1, LINGO1, LIPA, LIX1, LMO1, LMO7DN, LMTK2,
LOC100505841, LOC102723971, LOX, LPAR1, LPCAT3, LPIN3, LRAT, LRIG2, LRP10, LRP4, LRRC28, LRRC49, LRRC4C, LRRC71, LRRC8C, LRRC9, LRRD1, LRRN3, LRWD1, LSM11, LSM14A, LSM5, LSR, LTB4R2, LTBP1,
LTBP3, LTBP4, LY6G5C, LYSMD3, MAFB, MAML2, MAN2A1, MAN2C1, MAP3K5, MAP3K6, MAP4K3, MAP4K5, MAPK14, MAPKAPK3, MARCHF10, MARCHF7, MARS1, MAST1, MAT2B, MATN1, MB, MBTPS1, MBTPS2, MC3R, MC5R,
MCAM, MCC, MCM10, MCTP1, MDP1, MED13, MED13L, MED21, MED23, MED24, MEF2C, MEGF10, MEGF8, MEIG1, MET, METAP1, METTL16, METTL5, MFGE8, MGAT4B, MGLL, MGRN1, MICB, MIF4GD, MIPEP,
MIS18BP1, MITD1, MLF2, MLLT1, MLXIPL, MMP11, MMRN1, MMS19, MND1, MOK, MORF4L2, MOV10L1, MPND, MPP2, MREG, MRO, MRPL11, MRPL17, MRPL34, MRPL38, MRPL39, MRPS11, MRPS12, MRPS27, MRTFA,
MS4A6E, MTF1, MTFMT, MTFR1, MTHFD1L, MTO1, MTUS1, MUCL1, MYCN, MYH9, MYLK, MYO1D, MYO7A, MYOF, MYOM3, MZT2A, NADK2, NANS, NAPSA, NAT1, NBN, NCEH1, NDST3, NDUFA6, NDUFAB1,
NDUFAF6, NDUFC1, NDUFS2, NECTIN1, NECTIN2, NEDD4, NEDD4L, NEK1, NEK5, NEMF, NES, NEURL3, NFE2L2, NFKB2, NFKBIL1, NIBAN3, NIN, NLE1, NLGN1, NLRP12, NME1, NME2, NMNAT1, NNMT, NOG,
NOL11, NOL12, NOL6, NOP10, NOP2, NPAS1, NPC1, NPDC1, NPR1, NPR3, NPTX1, NPY1R, NR1H3, NR6A1, NRG4, NRN1L, NRXN1, NRXN2, NRXN3, NSG1, NSG2, NTNG1, NTRK1, NUB1, NUDT3,
NUDT8, NUMA1, NUP205, NUSAP1, NUTM1, OAT, ODAD1, ODR4, OLFM1, OLFM2, OLFML3, OMA1, OPTN, OR51E2, OSBP2, OSGIN1, OSTM1, OTOP2, OTUD3, OXCT1, OXTR, P2RX5, P4HA1, PAFAH2, PAK6,
PALM, PANK2, PARL, PARM1, PARP3, PARVB, PBX1, PCBD2, PCBP2, PCCA, PCDH1, PCDH10, PCDH15, PCDHA1, PCDHA10, PCDHA3, PCDHA4, PCDHA8, PCDHAC1, PCDHB10, PCDHB11, PCDHB13, PCDHB14, PCDHB15, PCDHB16,
PCDHB2, PCDHB3, PCDHB7, PCDHB8, PCDHB9, PCDHGA1, PCDHGA11, PCDHGA2, PCDHGA4, PCDHGA6, PCDHGB1, PCDHGB2, PCDHGB5, PCNA, PCNP, PCNX3, PCP4, PCTP, PDE5A, PDE6D, PDGFRA, PDIA3, PDIA6, PDK2, PDLIM2,
PDRG1, PDS5B, PDZD2, PDZD7, PDZD9, PELO, PER2, PEX10, PEX5, PFKL, PGAP2, PGCKA1, PGK1, PHB1, PHF7, PHLPP1, PHOSPHO1, PIGC, PIK3CA, PIK3R2, PIM1, PIP5KL1, PITPNM1, PITPNM3, PKD2,
PLA2G15, PLA2G4D, PLAC9, PLCB1, PLCD3, PLCG1, PLCG2, PLEKHG2, PLEKHG4, PLEKHH1, PLEKHJ1, PLK2, PLK3, PLPP3, PLPP6, PLXDC1, PLXNB3, PMFBP1, PMM1, PMPCB, PNISR, POC1B, POLD4, POLG2, POLQ,
POLR1F, POLR2C, POLR3B, POLR3E, POM121L2, POMK, POMT2, POP4, POP7, POU2F2, POU2F3, POU6F2, PPARD, PPFIBP2, PPIB, PPID, PPIL4, PPM1J, PPP1R21, PPP1R3B, PPP6R2, PPRC1, PPT2, PRAME, PRDM16,
PREX1, PRICKLE1, PRICKLE4, PRIM2, PRIMA1, PRKCH, PRKCSH, PRLR, PRMT1, PRMT3, PRMT5, PRNT, PRPF19, PRPF4, PRPF40B, PRRC2C, PRRT1, PRSS35, PRSS48, PRSS51, PRUNE1, PSD3, PSG11, PSG4, PSG8,
PSKH2, PSMB3, PSMC3IP, PSMD1, PSMD13, PSMD3, PSMD6, PSMD9, PSME3, PSMG2, PSORS1C1, PTGR1, PTK6, PTK7, PTPA, PTPN2, PTPRD, PXN, PYROXD1, QDPR, QKI, QSER1, RAB11FIP5, RAB13, RAB26,
RAB27A, RAB37, RAB3IL1, RABAC1, RAC3, RAD1, RAD51D, RAD52, RAD9A, RAMP1, RAPGEF3, RARS1, RASGRF1, RASGRP2, RASSF5, RAVER2, RBIS, RBL1, RBM17, RBM19, RBM28, RBM45, RBM4B, RBPMS, RCC1,
REG4, RELT, REPS1, RERG, RERGL, REV1, RFC1, RGL2, RGPD8, RGS20, RGS22, RGS4, RGS6, RHBDF1, RHOC, RHOF, RIGI, RIN1, RINT1, RMND5A, RNASEK, RNASEK-C17orf49, RND1, RND2, RND3,
RNF146, RNF150, RNF215, RNF216, RNF43, ROBO3, ROR1, RORA, RPGR, RPL10A, RPL18A, RPL26, RPL27, RPL32, RPL36, RPL38, RPLP0, RPP14, RPP25L, RPP30, RPS3A, RPS4X, RRAGA, RRP9, RRS1,
RSBN1L, RSPH4A, RSPO2, RTL9, RTN2, RTN4RL1, RUFY4, RYR2, S100A2, SACK1D, SAGE1, SAMD14, SAMD4A, SARS2, SAT1, SATL1, SAXO6, SBNO1, SCAF11, SCAI, SCARA5, SCGB1C1, SCGB2A1, SCN1A, SCN2A,
SCN3A, SCN3B, SCN4B, SCNM1, SCRN2, SDC4, SDCBP2, SDF2L1, SDK2, SEC14L1, SEC16B, SEC31B, SEL1L3, SELENOM, SELL, SEMA3B, SEMA3C, SEMA4B, SEMA5B, SENP3, SERPINA7, SERPINB8, SERTAD3, SEZ6L, SF3A2,
SF3A3, SFMBT2, SFRP4, SGCZ, SGK1, SGPL1, SH2B3, SH2D6, SH3BP1, SH3GL1, SH3GLB1, SH3RF2, SHOC1, SHQ1, SIDT2, SIK2, SIRT4, SLC11A2, SLC12A9, SLC14A2, SLC16A3, SLC18B1, SLC22A11, SLC24A1, SLC25A1,
SLC25A36, SLC25A45, SLC25A51, SLC26A6, SLC2A1, SLC2A4, SLC30A5, SLC35B1, SLC36A1, SLC36A3, SLC39A11, SLC39A3, SLC39A8, SLC47A2, SLC4A5, SLC4A8, SLC52A3, SLC60A1, SLC60A2, SLC6A1, SLC6A15, SLC7A7, SLC9A1, SLC9A4, SLC9A6,
SLC9A7, SLCO3A1, SMAD5, SMARCC2, SMARCD2, SMARCD3, SMC4, SMG6, SMG7, SMIM5, SMTN, SMYD4, SNRPA1, SNRPE, SNUPN, SNX10, SNX14, SNX18, SNX19, SOCS2, SOCS3, SOX6, SP7, SPAG1, SPAG9,
SPART, SPATA20, SPATA24, SPATS2, SPATS2L, SPEF1, SPEF2, SPEG, SPG11, SPICE1, SPINT2, SPIRE2, SPNS1, SPOCD1, SPOCK1, SPRED1, SPTB, SRGAP1, SSUH2, ST7, ST8SIA1, STAG1, STAG2, STAM2, STIM1,
STK10, STK17A, STK24, STK32B, STK33, STPG1, STRN4, STUM, STX3, STX4, STX8, STYK1, SUB1, SUDS3, SUFU, SULF2, SUOX, SV2B, SVIL, SYCE2, SYMPK, SYN3, SYNE1, SYNGAP1, SYNPR,
SYS1, SYS1-DBNDD2, SYT12, SYT17, SYTL3, TACC3, TAF15, TAF1C, TAF4, TAFA2, TAMM41, TANK, TAP2, TBC1D2B, TBC1D4, TBCK, TBX1, TBX6, TCEANC, TCERG1, TCF12, TCF4, TCF7, TCF7L1, TCTN3,
TDRD10, TECPR2, TEDC1, TEKT4, TENT4A, TENT4B, TEX48, TEX53, TEX55, TFAP2A, TFDP2, TFE3, TFEB, TGFB1, TGM2, THAP10, THBS1, TIGIT, TIMM22, TIMM44, TINF2, TIPE2, TJAP1, TLCD1, TLDC2,
TLE3, TLK2, TLL2, TLR1, TLR3, TLR6, TM4SF18, TMBIM6, TMC4, TMC7, TMC8, TMCC2, TMEM114, TMEM117, TMEM120B, TMEM121, TMEM167B, TMEM178A, TMEM179B, TMEM232, TMEM234, TMEM266, TMEM267, TMEM51, TMEM65,
TMEM74B, TMEM82, TMEM98, TMOD2, TMSB15A, TMSB15B, TMT1B, TMTC1, TMTC2, TNFRSF10B, TNFRSF10C, TNFRSF12A, TNFRSF14, TNFRSF21, TNFRSF8, TNK2, TNNT1, TNNT2, TOMM40L, TOP2A, TOR2A, TP53, TP53I11, TPD52L1, TPD52L2,
TPH2, TPI1, TPK1, TPM1, TPM4, TPR, TRABD2A, TRAPPC3, TRAV12-2, TRAV13-1, TRAV13-2, TRAV18, TRAV3, TRAV39, TRAV40, TRAV41, TRAV5, TRAV6, TRAV8-6, TRBV13, TRBV20-1, TRBV9, TREML4, TREX2, TRGV1,
TRGV9, TRIB1, TRIB2, TRIM15, TRIM45, TRIP10, TRPC4, TRPM8, TRPV2, TSC22D1, TSEN54, TSFM, TSHR, TSHZ1, TSLIG3C, TSPAN4, TSR2, TTC1, TTC19, TTC21B, TTC24, TTC34, TTC39A, TTL, TTLL1,
TUBA4A, TWF2, TYRO3, TYSND1, UBA1, UBA5, UBAP1L, UBASH3B, UBE2F, UBE2G1, UBE2L6, UBE2Q1, UBE2V1, UBE3B, UBE3C, UBE3D, UBR3, UGGT1, UNC119, UNC45A, UNC5CL, UPF1, UQCC1, UQCR11, UQCRB,
UROD, USH1G, USHBP1, USP4, USP44, USP48, USP7, UST, UTP3, UTP4, UTP6, VARS1, VARS2, VASP, VCF2, VEGFA, VILL, VKORC1, VPS16, VPS18, VPS35L, VPS36, VPS39, VPS41, VSIG1,
VSTM2L, VTA1, VWA7, VXN, WDR17, WDR25, WDR38, WDR73, WDR83, WDR83OS, WNT2B, WNT8A, WRAP53, XKR9, XPNPEP1, XPR1, XXYLT1, YARS2, YIPF6, YTHDC2, YWHAE, YWHAG, ZBTB11, ZBTB16, ZBTB20,
ZBTB45, ZC3H15, ZDHHC19, ZDHHC8, ZGPAT, ZGRF1, ZMYND10, ZMYND11, ZNF185, ZNF19, ZNF20, ZNF212, ZNF213, ZNF219, ZNF221, ZNF25, ZNF268, ZNF274, ZNF282, ZNF3, ZNF329, ZNF34, ZNF341, ZNF343, ZNF354A,
ZNF385A, ZNF491, ZNF511, ZNF596, ZNF610, ZNF616, ZNF763, ZNF786, ZNF843, ZNHIT2, ZNRF1, ZSCAN25, ZSCAN31, ZW10, ZYX
